# Macrophage, Lung, Non-Small Cell Lung Cancer

Organism: Homo sapiens
Source: CellMarker 2.0
Tissue: Lung
Condition: Non-Small Cell Lung Cancer

Marker genes (6):
- CD163 (CD163 molecule): experiment (PMID 32405060)
- ITGAM (integrin subunit alpha M): experiment (PMID 32405060)
- MRC1 (mannose receptor C-type 1): experiment (PMID 32405060)
- MS4A4A (membrane spanning 4-domains A4A): experiment (PMID 32405060)
- MS4A6A (membrane spanning 4-domains A6A): experiment (PMID 32405060)
- RBPJ (recombination signal binding protein for immunoglobulin kappa J region): experiment (PMID 32405060)

Cell Ontology: CL:0000235
Papers: A single-cell and single-nucleus RNA-Seq toolbox for fresh and frozen human tumors. Nature medicine 2020 (PMID 32405060)
